Organism: Homo sapiens
Source: Harmonizome dataset GWASdb SNP-Disease Associations
Set type: disease
Association: gene-disease associations by manual GWAS curation
Measurement: genetic association by data aggregation from genome-wide association and other genetic association studies

Genes (91):
LRP1, PRDM16, TRPM8, MEF2D, SUGCT, ASTN2, PHACTR1, SUV39H2, FBN2, HAUS1, LEPROTL1, IRAG1, PRKG1, CNNM2, MMP17, KCNK5, TGFB1, MRPL37, WASL, MARCHF4, TRMT9B, ADAMTSL1, ZDHHC6, ARL15, RSU1,
KANK1, NRP1, ADARB2, HPSE2, SNX24, CDH4, CYP2C19, INSIG2, CDH13, KSR2, SV2C, PHF20, RABGAP1L, ADRA1B, FARP1, SORBS1, PTPRD, IGLL1, COX7B2, FRMD4A, SMYD3, STK10, FOXP1, CASZ1, ZNF555,
ALDH18A1, NF1, SVEP1, ALK, CYRIB, MYLK4, ZNF311, NXPH1, NAV2, COG3, GRM7, LARS2, MYO3B, SLC17A8, ACTN4, CHRNA1, MAP3K5, CAMTA1, NALF1, MAGI2, STK39, RASSF5, GOLM1, SLC24A2, IQGAP2,
ATF7, CTNNA3, CHST15, CTIF, NEDD4L, WAPL, VSTM4, LIMCH1, GFRA1, CDKN2B-AS1, CHRM2, NSD1, SLC35D2, BPIFC, TBXAS1, NBEA

Gene list: migraine
A brain disease that is characterized by moderate to severe headaches, nausea, extreme sensitivity to light and sound and intense unilaterial throbbing or pulsing. (Human Disease Ontology, DOID_6364)
Link: http://jjwanglab.org/gwasdb/gwasdb2/gwasdb2/go_trait/DOID:6364
